# KDM2B (lysine demethylase 2B)

Organism: Homo sapiens
Source: ChEA3 tissue library, osteoblast
Content: genes co-expressed with the factor in samples of this tissue

Co-expressed genes (300):
PASK, HDHD5, GNG2, PHRF1, BRCA2, HGS, INTS1, CLN6, DEPDC5, FPGS, EIF4H, ASL, FANCA, GUCD1, RELT, MCM4, CLUH, DHX16, PAK1, NELFB, EIF3B, LMNB2, DNAAF5, USP31, TBC1D10B,
EXO1, AARS2, PPM1F, DHX38, KNTC1, SHPK, NUP62, HNRNPL, STARD8, KIF24, ZNF730, RBL1, CEP152, BRPF1, UHRF1, NSD2, CENPO, NUP205, MYO19, PRPS2, PPAN, NUP155, POLQ, PAK4, DTL,
TCF19, TELO2, RIN1, BRCA1, STIL, GPRIN1, RBM10, TOP3A, CEP128, CNTROB, CCAR2, CIT, RECQL4, BRD9, ATAD2, FZR1, DNMT1, POLD3, BARD1, LLGL1, NIBAN2, VWA1, INCENP, POLE, MMS22L,
SMG6, POLD1, RAD54L, FANCD2, TNC, THOP1, EMP2, KIFC1, NEIL3, SV2A, ZBTB17, DGKZ, FOSL1, ATAD5, LRRC45, PALB2, RRM1, HS3ST3A1, NOC2L, TICRR, LMAN2, RBM14, NRIP3, SMARCA4, TUBGCP2,
BUD13, PKMYT1, E2F8, UBE2O, CCNF, MCM10, FLII, MCM8, NOTUM, GRK2, E2F1, ESPL1, TRIB1, PIAS4, SORD, TYRO3, MSH6, PFAS, FIGNL1, EZH2, CTB-50L17.10, TRIM28, SMYD4, ZNF710, FAAP100,
LIG1, RNF31, TOMM40, RP11-22B23.1, ZNF646, XKR5, SF3B2, ADNP2, BLM, PFKL, SMC2, DDX54, SHCBP1, RAD51D, FAM110A, SIPA1L3, SART3, CMTM7, BRIP1, PLK4, EFHD2, CDKN2C, CANT1, WDR76, HLA-DPB1,
SSRP1, GLE1, PGAM1, RFWD3, EME1, ITPKA, CCDC15, LMNB1, DHX37, NCAPG2, RAB8A, SACK1G, FBXO5, NDRG4, DDX11, KREMEN2, NAGS, RBM19, ENTREP2, CDC25A, STRIP2, DPP9, KHSRP, C21orf58, CHMP1A,
CHTF18, SLC19A1, PARP1, BCKDK, ACP5, CCNE2, WDHD1, LIN54, DUSP4, ORC1, RCE1, MEPCE, TIMELESS, KIFC3, ARHGEF26, PLAUR, ALDOA, KIF18B, ARHGAP19, IRS1, NEMP1, HNRNPUL1, SLC16A3, IQGAP3, PBX4,
MYBBP1A, ESR2, SDC1, RRP1, CNOT9, CDCA5, CDCA4, XRCC2, DDX12P, FANCI, RTTN, TRIM25, RABL6, NCAPG, SMTN, PACSIN2, CHEK1, SYMPK, TACC3, ZGRF1, CNOT1, N4BP3, CLIP2, CABIN1, FANCM,
DDIAS, ZNF672, TDP1, TOPBP1, SLC43A3, ENO1, TBCD, DHTKD1, WDR62, FANCC, MED22, PTPRF, ATP2A3, TCOF1, RMI2, CDC45, CDCA2, CAPN15, SH2B3, CBX5, PIK3CD, GTSE1, PRKDC, SUPT16H, CD68,
ZNF367, CHAF1B, RPS6KA4, RRM2, LAP3, BRF1, PES1, PAICS, CDK2, SPAG5, CDCA7L, CAMK2A, FANCE, ILF3, DRAP1, ZWINT, MCM3, NCAPD3, TCF20, SGTA, MIS18BP1, PAQR4, LETM1, GNAZ, HMGXB3,
ERCC6L, MKI67, CACTIN, CEP131, AC004381.6, RPTOR, SH2B2, TMTC4, RNF40, TONSL, MCM7, NUP50, NAV2, THAP4, ABHD16B, HJURP, NCS1, APCDD1L, GLYCTK, GINS1, KIF4A, KIF11, MELK, PGAM5, DNA2
